filopodium membrane
Xenopus laevis, Gene Ontology annotations

The portion of the plasma membrane surrounding a filopodium.

Identifier: GO:0031527
Parent terms: is a cell projection membrane; part of filopodium
Aspect: cellular component
Evidence codes: IEA electronic annotation

Genes annotated directly: located in, IEA (11):
antxr1.L antxr1.S arf6.2.L arf6.2.S arf6.L arf6.S gap43.L gap43.S palm.L palm.S vasp.L
